LRR1 (Homo sapiens): relations recorded in curated interaction databases

LRR1 interacts with BTBD1 (BioGRID) [PMID 25011449]; CDKN1A (BioGRID) [PMID 21074724]; COP1 (BioGRID) [PMID 19295130]; COPS2 (IntAct/BioGRID) [PMID 19295130, 26186194, 28514442, 33961781]; COPS3 (IntAct/BioGRID) [PMID 19295130, 26186194, 28514442, 33961781]; COPS4 (BioGRID) [PMID 19295130]; COPS5 (IntAct/BioGRID) [PMID 19295130, 19615732, 21145461]; COPS6 (IntAct/BioGRID) [PMID 19295130, 19615732, 21145461, 26186194, 28514442, 33961781]; COPS7A (IntAct/BioGRID) [PMID 19295130, 26496610]; COPS7B (BioGRID) [PMID 19295130]; COPS8 (IntAct/BioGRID) [PMID 19295130, 28514442, 33961781]; COPS9 (BioGRID) [PMID 33961781]; CUL2 (IntAct/BioGRID) [PMID 15601820, 19295130, 21145461, 33961781]; CUL3 (BioGRID) [PMID 25011449]; CUL4A (BioGRID) [PMID 36688959]; CUL5 (IntAct/BioGRID) [PMID 21145461]; ELOB (IntAct/BioGRID) [PMID 15601820, 19295130, 31253590]; ELOC (IntAct/BioGRID) [PMID 15601820, 19295130]; FTL (BioGRID) [PMID 33961781]; GPS1 (BioGRID) [PMID 33961781]; KCNE3 (BioGRID) [PMID 33961781]; MCM7 (BioGRID) [PMID 34195792]; MTUS2 (IntAct/BioGRID) [PMID 25416956]; NR3C1 (BioGRID) [PMID 31182584]; PFKFB4 (IntAct/BioGRID) [PMID 32296183].
LRR1 interacts with PIPSL (BioGRID) [PMID 33961781]; PNMA2 (IntAct/BioGRID) [PMID 25416956]; PTPN14 (BioGRID) [PMID 22948661, 27432908]; RAB5C (IntAct/BioGRID) [PMID 26496610]; RAPGEF2 (IntAct/BioGRID) [PMID 26496610]; RBX1 (IntAct/BioGRID) [PMID 15601820, 19295130, 33504946]; RELL2 (IntAct/BioGRID) [PMID 28514442, 33961781]; SUGT1 (IntAct) [PMID 25036637]; TMEM74 (BioGRID) [PMID 33961781]; TNFRSF1B (BioGRID) [PMID 33961781]; TNFRSF9 (BioGRID/HPRD) [PMID 11804328]; TP53 (BioGRID) [PMID 32807901]; TRIP13 (IntAct/BioGRID) [PMID 25416956]; UBE2D1 (BioGRID) [PMID 21074724]; ZBTB38 (IntAct/BioGRID) [PMID 26186194, 28514442, 33961781].
LRR1 is in a complex with CUL2 (IntAct) [PMID 14681455, 15601820, 22649776, 27222660, 34700328]; ELOB (IntAct) [PMID 14681455, 15601820, 22649776, 27222660, 34700328]; ELOC (IntAct) [PMID 14681455, 15601820, 22649776, 27222660, 34700328]; RBX1 (IntAct) [PMID 14681455, 15601820, 22649776, 27222660, 34700328].